Organism: Homo sapiens
Source: Harmonizome dataset HMDB Metabolites of Enzymes
Set type: metabolite
Association: protein-metabolite associations by manual literature curation
Measurement: association by literature curation

Genes (34):
APOA1 APOA4 APOA5 APOB APOC3 APOE CD36 CEL CES1 CETP CPT1A CPT1B CPT2 DGAT1 DGAT2 LIPA LIPC LIPE LIPF LIPG LPL MGLL MOGAT1 MOGAT2 MOGAT3
MTTP P4HB PLB1 PNLIP PNLIPRP1 PNLIPRP2 PNPLA3 PNPLA4 SLC27A1

Gene list: TG(22:0/20:3n6/20:2n6)
Link: http://www.hmdb.ca/metabolites/HMDB46718
